extracellularly glycine-gated ion channel activity
Homo sapiens, Gene Ontology annotations

Enables the transmembrane transfer of an ion by a channel that opens when glycine is bound by the channel complex or one of its constituent parts on the extracellular side of the plasma membrane.

Identifier: GO:0016933
Synonyms: extracellular-glycine-gated ion channel activity
Parent terms: is a excitatory extracellular ligand-gated monoatomic ion channel activity
Child terms with annotated genes: extracellularly glycine-gated chloride channel activity (4)
Aspect: molecular function
Evidence codes: IEA electronic annotation; IMP mutant phenotype

Genes annotated directly (1):
- GLRB (glycine receptor beta): enables, IMP PMID:11929858; IEA

Further genes annotated to more specific terms (3):
GLRA1, GLRA3, GLRA2
